Organism: Homo sapiens
Source: Enrichr library Orphanet Augmented 2021
Set type: genes associated with a disease
Resource: http://www.orphadata.org/

Genes (105):
TRADD IL4R TDRD7 GRN SQOR IFI30 IRF1 MVP CTSZ ELF4 STX11 OASL ADGRE5 UNC93B1 RELB TLR1 RIPK1 SAMD9 BIRC3 PARP12 ZC3H12A TAPBP TSPO NMI NFKBIE
PRKCD JUNB TRIM34 CIMAP1B SLC8B1 CASP7 PSMB10 EDEM1 DTX3L MYD88 IL10RB TBK1 DHX58 CD58 PSMB8 IFI35 TICAM1 EFHD2 NFKBIA PARP9 STAT1 SERPINB8 TNFAIP3 TCIRG1 TRIM25
IL4I1 TRAF3 HELZ2 TMCO4 FAS RELA CASP4 IL15RA CD274 TYMP TXNDC11 SAMD9L TNIP1 MLKL CD68 TAPBPL TAP1 ICAM1 TBC1D2 TNFRSF10A EHBP1L1 SP140L VDR IKBKE GBP3
NFKB1 PARP10 PARP4 TREX1 NLRC5 IFIH1 SECTM1 OAS1 TAP2 B4GALT1 NFKB2 ZNFX1 BCL3 SP100 DTX2 TRIM21 IRF5 TLR3 KCNN4 ARPC1B PLP2 SP110 PTGER4 RHBDF2 CASP1
TLR6 TRIM14 OAS3 SBNO2 ELOVL1

Gene set: Herpes simplex virus encephalitis ORPHA:1930
